TG(22:4(7Z,10Z,13Z,16Z)/22:1(13Z)/22:4(7Z,10Z,13Z,16Z))
Homo sapiens, Harmonizome dataset HMDB Metabolites of Enzymes

Link: http://www.hmdb.ca/metabolites/HMDB54757
Set type: metabolite
Association: protein-metabolite associations by manual literature curation
Measurement: association by literature curation

Genes (34):
- APOA4 (apolipoprotein A4)
- MOGAT2 (monoacylglycerol O-acyltransferase 2)
- CPT1B (carnitine palmitoyltransferase 1B)
- DGAT1 (diacylglycerol O-acyltransferase 1)
- LIPE (lipase E, hormone sensitive type)
- APOA1 (apolipoprotein A1)
- APOC3 (apolipoprotein C3)
- CETP (cholesteryl ester transfer protein)
- MTTP (microsomal triglyceride transfer protein)
- LIPA (lipase A, lysosomal acid type)
- MOGAT1 (monoacylglycerol O-acyltransferase 1)
- DGAT2 (diacylglycerol O-acyltransferase 2)
- MOGAT3 (monoacylglycerol O-acyltransferase 3)
- LIPC (lipase C, hepatic type)
- CPT2 (carnitine palmitoyltransferase 2)
- PNPLA4 (patatin like domain 4, phospholipase and triacylglycerol lipase)
- PNPLA3 (patatin like domain 3, 1-acylglycerol-3-phosphate O-acyltransferase)
- CES1 (carboxylesterase 1)
- LIPG (lipase G, endothelial type)
- MGLL (monoglyceride lipase)
- PLB1 (phospholipase B1)
- APOA5 (apolipoprotein A5)
- APOB (apolipoprotein B)
- CPT1A (carnitine palmitoyltransferase 1A)
- LIPF (lipase F, gastric type)
- CD36 (CD36 molecule (CD36 blood group))
- PNLIPRP1 (pancreatic lipase related protein 1)
- APOE (apolipoprotein E)
- SLC27A1 (solute carrier family 27 member 1)
- CEL (carboxyl ester lipase)
- P4HB (prolyl 4-hydroxylase subunit beta)
- LPL (lipoprotein lipase)
- PNLIPRP2 (pancreatic lipase related protein 2 (gene/pseudogene))
- PNLIP (pancreatic lipase)
